Organism: Mus musculus
Source: MSigDB 2026.2.Mm, Mammalian Phenotype Ontology

Members (18):
- Ccl11 (C-C motif chemokine ligand 11)
- Ccr3 (C-C motif chemokine receptor 3)
- Ccr6 (C-C motif chemokine receptor 6)
- Chi3l1 (chitinase 3 like 1)
- Fcer2a (Fc receptor, IgE, low affinity II, alpha polypeptide)
- Hpse (heparanase)
- Il13 (interleukin 13)
- Il21r (interleukin 21 receptor)
- Il4 (interleukin 4)
- Kdm6b (KDM1 lysine (K)-specific demethylase 6B)
- Ltb4r1 (leukotriene B4 receptor 1)
- Ms4a4a (membrane-spanning 4-domains, subfamily A, member 4A)
- Ptgdr2 (prostaglandin D2 receptor 2)
- Retnla (resistin like alpha)
- Selp (selectin, platelet)
- Stat6 (signal transducer and activator of transcription 6)
- Tpsb2 (tryptase beta 2)
- Traf3ip2 (TRAF3 interacting protein 2)

Set: MP_IMPAIRED_EOSINOPHIL_RECRUITMENT
reduced diffusion or accumulation of eosinophils in tissues or cells in response to a wide variety of substances released at the sites of inflammatory reactions
Exact source: MP:0008723
